Gene set: SW 1990
Species: Homo sapiens
Database: Enrichr library DepMap CRISPR GeneDependency CellLines 2023
Set type: genes whose CRISPR knockout reduces the fitness of a cancer cell line
Resource: https://depmap.org/

Genes (368):
RNF168, JAZF1, PNRC2, KRTAP9-6, PPP6C, RHOA, RNASEH2A, TIPARP, FOXM1, KMT2D, USP17L10, DPPA5, CYFIP1, RBM10, RHOT1, HUS1, RRAGC, ENDOV, HNRNPA1, STN1, DPY19L2, EFR3A, UXS1, SLC4A7, RPL6,
BMPR1A, H2AC25, SPNS1, WDR36, ILK, BRAT1, FAAP20, ZNF273, WDR70, LCE1F, ADH5, KRTAP17-1, MAPK1, MAF1, NDE1, GALP, LSM12, CLPX, ZFP36L1, EAF1, PIGH, C18ORF21, RBM18, UBA5, EIF3L,
COL11A1, NPEPPS, TSR3, CXCL2, PTH2, SLC38A2, SCYL1, S100P, EXOC2, ZNF878, RRN3, NXT1, RDH16, CSDE1, ZC3H10, SRCIN1, EIF5B, TFPT, ATMIN, CNOT9, DICER1, DOCK5, CERS2, NPM1, HCFC1R1,
SKIC2, LCE1B, ERBB3, RAB18, KRT6A, ZFC3H1, INTS10, PDE4D, PDZD4, CDC42SE1, ASF1A, WARS2, FIS1, RPL23A, PTMS, INTS4, YTHDF2, ADRM1, CAD, NT5C3B, PFDN4, IDH3A, CDCA3, ALDOC, PDZK1,
CAPRIN1, PNKP, TMX2, MCCD1, UMPS, OSBPL9, BRD2, ARF1, TRNAU1AP, VPS39, EIF4E2, YES1, NUP35, MICOS10, UFM1, PSAT1, KRTAP10-9, TUBG2, ACOX1, PTAR1, WDTC1, GGNBP2, KRTAP4-9, AK2, RSU1,
PFAS, TMEM11, INTS14, ASPM, APH1A, TLCD1, CASC3, HMCES, LEMD2, ACSL3, TGFBR1, UBIAD1, HNRNPA1L2, LAMTOR4, GIGYF2, RPL35A, TBC1D20, EEF1A1, IMPDH2, CNN2, LCMT1, KRTAP21-1, GGT1, LLPH, PHF12,
NCKAP1, RNASEH2C, RPL7L1, MUC20, ZNF695, BLTP2, GLRX3, RANBP1, SNRPD3, YWHAZ, KRT8, CIAO2A, SPRR1A, RPL36A, FBXO11, SMG1, CACNB3, SCAF11, COG2, GPR179, ITGAV, LCE2C, KRTAP5-3, NAMPT, ADSS2,
TRAF2, CDK6, IPPK, TRAPPC13, PRKAR2A, ZNF69, ELOF1, DAXX, TLN1, PSMG1, FLCN, THAP5, H4C1, SNAI2, THOC6, ELMO2, NCOA4, UBC, ALG10B, SAP130, UBE2W, GLRX5, NUP58, IFNW1, CTC1,
ITGB5, BCAP31, LELP1, PARS2, TADA2A, C9orf78, RPL21, RPS10, LENG8, MAEA, ZNF85, CDS2, BCDIN3D, TEX44, EIF1AY, IFITM2, ME2, XAGE3, CTDNEP1, UFC1, SYNCRIP, ARHGEF7, EIF4H, NASP, DHODH,
C19orf25, KRTAP5-1, CPOX, KLF5, MIX23, UFL1, NFRKB, PPP1R1A, VPS26A, DSG2, SMIM3, NDUFV1, INTS15, SEC62, H3-3B, TXNRD1, CXADR, COASY, METTL1, FCGR1A, SEPHS2, GGTLC1, RAB7A, C1QTNF4, BRCA1,
COXFA4, FERMT2, ICE2, PMM2, MBTPS2, UQCRB, ELOVL4, RPL13A, QRICH1, ITGB1, UBE2H, CUL2, ATP5ME, UBA6, SHLD2, BCAR1, TOR1AIP2, ARHGAP11A, LAMTOR1, RPL15, NSMCE1, PTK2, ENO1, TCF7, VCF2,
PGP, AKR1B15, DPH2, FAM25A, CNOT2, COX8A, RMI2, MANF, TEN1, RTRAF, NKAPD1, IER3IP1, KRAS, CD27, METTL23, MRS2, CRIPT, SOWAHC, MYG1, OSBPL2, USP18, ZNF559, AZIN1, EIF3K, MRPL15,
FOSL1, CXCL1, POLR3G, SMARCC2, NSMCE4A, NR2C2AP, SMPD4, NIPBL, EPOP, LIAS, H2AC7, RBIS, RBM15, SDHAF2, CD276, COMMD8, KATNB1, LARP4, CYC1, ASH2L, HIGD1A, NSMCE2, IGLON5, PRRC2A, SACK1D,
AQP7, RBSN, SLX9, DCP2, FAM50A, EDC4, RNASEK, AHCYL1, ZNF468, SEPSECS, RPRD1B, TMEM167A, POLR1G, ISCA1, ATXN10, VPS4A, LST1, RPSA, MED7, CD151, TKT, GMNN, WDR73, ANKRD11, DLD,
HNRNPR, ZRANB2, RAB10, SLC7A5, SIGLEC11, KRT12, MCMBP, CNOT11, EDF1, SPRR1B, RFK, TRIM28, INO80C, AMY2A, PTBP1, RPS2, POLR2M, APC
